Gene set: PMC10040775__F5
Species: Homo sapiens
Database: Harmonizome dataset PFOCR Pathway Figure Associations 2024
Description: Low-protein maternal diet during gestation affects the expression of key pancreatic Beta-cell genes and the methylation status of the regulatory region of the MafA gene in the offspring of Wistar rats (Pathway Figure Optical Character Recognition, )
Study: PMC10040775
Link: https://pfocr.wikipathways.org/figures/PMC10040775__F5.html
Set type: pathway
Association: protein-pathway associations extracted from figures in published literature
Measurement: association by literature curation

Genes (8):
- ATF3 (activating transcription factor 3)
- CAT (catalase)
- EP300 (EP300 lysine acetyltransferase)
- FGF2 (fibroblast growth factor 2)
- INS (insulin)
- JUN (Jun proto-oncogene, AP-1 transcription factor subunit)
- PPARG (peroxisome proliferator activated receptor gamma)
- SLC2A1 (solute carrier family 2 member 1)
